Curated Gene Ontology annotations of one organism
Evidence codes: ISS sequence or structural similarity

BAT3 complex (cellular component, GO:0071818)
- UBL4A (Ubiquitin-like protein 4A): part of, ISS

FAR/SIP/STRIPAK complex (cellular component, GO:0090443)
- CTTNBP2 (Cortactin-binding protein 2): part of, ISS

Golgi apparatus (cellular component, GO:0005794)
- PCSK9 (Proprotein convertase subtilisin/kexin type 9): located in, ISS
- PRNP (Major prion protein): located in, ISS

Golgi membrane (cellular component, GO:0000139)
- PI4KB (Phosphatidylinositol 4-kinase beta): located in, ISS
- RHBDF1 (Inactive rhomboid protein 1): located in, ISS

apical plasma membrane (cellular component, GO:0016324)
- CFTR (Cystic fibrosis transmembrane conductance regulator): located in, ISS

caveola (cellular component, GO:0005901)
- CAV2 (Caveolin-2): located in, ISS PMID:15703204
- CAV1 (Caveolin-1): located in, ISS

cell surface (cellular component, GO:0009986)
- PCSK9: located in, ISS

chromosome (cellular component, GO:0005694)
- HMGB1 (High mobility group protein B1): located in, ISS

cytoplasm (cellular component, GO:0005737)
- TES (Testin): located in, ISS
- THOC2 (THO complex subunit 2): located in, ISS
- SETD3 (Actin-histidine N-methyltransferase): located in, ISS
- PCSK9: located in, ISS
- SEPTIN8 (Septin-8): located in, ISS
- HMGB1: located in, ISS
- CAV1: located in, ISS

cytoplasmic cyclin-dependent protein kinase holoenzyme complex (cellular component, GO:0000308)
- CDK14 (Cyclin-dependent kinase 14): part of, ISS

cytosol (cellular component, GO:0005829)
- UBL4A: located in, ISS

dendritic spine (cellular component, GO:0043197)
- CTTNBP2: located in, ISS

early endosome (cellular component, GO:0005769)
- PCSK9: located in, ISS
- CFTR: located in, ISS

early endosome membrane (cellular component, GO:0031901)
- CFTR: located in, ISS

endoplasmic reticulum (cellular component, GO:0005783)
- RHBDF1: located in, ISS
- PCSK9: located in, ISS

endoplasmic reticulum membrane (cellular component, GO:0005789)
- RHBDF1: located in, ISS
- CFTR: located in, ISS

endosome (cellular component, GO:0005768)
- CAV1: located in, ISS

external side of plasma membrane (cellular component, GO:0009897)
- CCR5 (C-C chemokine receptor type 5): located in, ISS

extracellular exosome (cellular component, GO:0070062)
- APOE (Apolipoprotein E): located in, ISS

extracellular matrix (cellular component, GO:0031012)
- APOE: located in, ISS

extracellular region (cellular component, GO:0005576)
- APOC2 (Apolipoprotein C-II): located in, ISS
- APOE: located in, ISS
- HMGB1: located in, ISS
- APOC1 (Apolipoprotein C-I): located in, ISS

extracellular vesicle (cellular component, GO:1903561)
- APOE: located in, ISS

high-density lipoprotein particle (cellular component, GO:0034364)
- APOE: part of, ISS

intermediate-density lipoprotein particle (cellular component, GO:0034363)
- APOE: part of, ISS

late endosome (cellular component, GO:0005770)
- PCSK9: located in, ISS

low-density lipoprotein particle (cellular component, GO:0034362)
- APOE: part of, ISS

lysosome (cellular component, GO:0005764)
- PCSK9: located in, ISS

membrane (cellular component, GO:0016020)
- CFTR: located in, ISS

membrane raft (cellular component, GO:0045121)
- PRNP: colocalizes with, ISS
- CAV1: located in, ISS

multivesicular body, internal vesicle (cellular component, GO:0097487)
- APOE: located in, ISS

nuclear speck (cellular component, GO:0016607)
- THOC2: located in, ISS

nucleus (cellular component, GO:0005634)
- UBL4A: located in, ISS
- THOC2: located in, ISS
- SETD3: located in, ISS
- CFTR: located in, ISS
- HMGB1: located in, ISS

perinuclear region of cytoplasm (cellular component, GO:0048471)
- CAV2: located in, ISS PMID:18081315

pi-body (cellular component, GO:0071546)
- ASZ1 (Ankyrin repeat, SAM and basic leucine zipper domain-containing protein 1): located in, ISS

plasma membrane (cellular component, GO:0005886)
- CDK14: located in, ISS
- CCR5: located in, ISS
- SLC4A3 (Anion exchange protein 3): located in, ISS
- CFTR: located in, ISS
- PRNP: located in, ISS
- HMGB1: located in, ISS
- CAV1: located in, ISS

plasma membrane raft (cellular component, GO:0044853)
- CAV2: located in, ISS PMID:15569306

presynapse (cellular component, GO:0098793)
- SEPTIN8: located in, ISS; part of, ISS

proton-transporting ATP synthase complex (cellular component, GO:0045259)
- ATP5PO (ATP synthase peripheral stalk subunit OSCP, mitochondrial): part of, ISS

recycling endosome membrane (cellular component, GO:0055038)
- CFTR: located in, ISS

synapse (cellular component, GO:0045202)
- SEPTIN8: located in, ISS

very-low-density lipoprotein particle (cellular component, GO:0034361)
- APOE: part of, ISS

1-phosphatidylinositol 4-kinase activity (molecular function, GO:0004430)
- PI4KB: enables, ISS

14-3-3 protein binding (molecular function, GO:0071889)
- PI4KB: enables, ISS

ATP hydrolysis activity (molecular function, GO:0016887)
- CFTR: enables, ISS

C-C chemokine receptor activity (molecular function, GO:0016493)
- CCR5: enables, ISS

D1 dopamine receptor binding (molecular function, GO:0031748)
- CAV2: enables, ISS PMID:15569306

DNA binding, bending (molecular function, GO:0008301)
- HMGB1: enables, ISS

apolipoprotein binding (molecular function, GO:0034185)
- PCSK9: enables, ISS

bicarbonate transmembrane transporter activity (molecular function, GO:0015106)
- CFTR: enables, ISS

bubble DNA binding (molecular function, GO:0000405)
- HMGB1: enables, ISS

chloride channel activity (molecular function, GO:0005254)
- CFTR: enables, ISS

chloride channel inhibitor activity (molecular function, GO:0019869)
- CFTR: enables, ISS

chloride transmembrane transporter activity (molecular function, GO:0015108)
- CFTR: enables, ISS

chloride:bicarbonate antiporter activity (molecular function, GO:0140900)
- SLC4A3: enables, ISS

copper ion binding (molecular function, GO:0005507)
- PRNP: enables, ISS

cyclin-dependent protein serine/threonine kinase activity (molecular function, GO:0004693)
- CDK14: enables, ISS

four-way junction DNA binding (molecular function, GO:0000400)
- HMGB1: enables, ISS

heparan sulfate proteoglycan binding (molecular function, GO:0043395)
- APOE: enables, ISS

heparin binding (molecular function, GO:0008201)
- APOE: enables, ISS

identical protein binding (molecular function, GO:0042802)
- APOE: enables, ISS

intracellularly ATP-gated chloride channel activity (molecular function, GO:0005260)
- CFTR: enables, ISS

low-density lipoprotein particle binding (molecular function, GO:0030169)
- PCSK9: enables, ISS

low-density lipoprotein particle receptor binding (molecular function, GO:0050750)
- APOE: enables, ISS

non-sequence-specific DNA binding, bending (molecular function, GO:0044378)
- HMGB1: enables, ISS

oxysterol binding (molecular function, GO:0008142)
- CAV1: enables, ISS

protein-L-histidine N-tele-methyltransferase activity (molecular function, GO:0018064)
- SETD3: enables, ISS

supercoiled DNA binding (molecular function, GO:0097100)
- HMGB1: enables, ISS

transcription coactivator activity (molecular function, GO:0003713)
- SETD3: enables, ISS

very-low-density lipoprotein particle binding (molecular function, GO:0034189)
- PCSK9: enables, ISS

zinc ion binding (molecular function, GO:0008270)
- TES: enables, ISS

DNA geometric change (biological process, GO:0032392)
- HMGB1: involved in, ISS

G2/M transition of mitotic cell cycle (biological process, GO:0000086)
- CDK14: involved in, ISS

T cell costimulation (biological process, GO:0031295)
- CAV1: involved in, ISS

actin filament organization (biological process, GO:0007015)
- SETD3: involved in, ISS

bicarbonate transport (biological process, GO:0015701)
- CFTR: involved in, ISS

caveola assembly (biological process, GO:0070836)
- CAV2: involved in, ISS PMID:12633858

cell migration (biological process, GO:0016477)
- RHBDF1: involved in, ISS

cell population proliferation (biological process, GO:0008283)
- RHBDF1: involved in, ISS

cellular response to cAMP (biological process, GO:0071320)
- CFTR: involved in, ISS

cellular response to forskolin (biological process, GO:1904322)
- CFTR: involved in, ISS

chaperone-mediated protein complex assembly (biological process, GO:0051131)
- RHBDF1: involved in, ISS

chloride transmembrane transport (biological process, GO:1902476)
- CFTR: involved in, ISS

cholesterol efflux (biological process, GO:0033344)
- APOE: involved in, ISS

chylomicron remnant clearance (biological process, GO:0034382)
- APOE: involved in, ISS

endoplasmic reticulum organization (biological process, GO:0007029)
- CAV2: involved in, ISS

generation of neurons (biological process, GO:0048699)
- THOC2: involved in, ISS

high-density lipoprotein particle assembly (biological process, GO:0034380)
- APOE: involved in, ISS

intermediate-density lipoprotein particle clearance (biological process, GO:0071831)
- APOE: involved in, ISS

intracellular pH elevation (biological process, GO:0051454)
- CFTR: involved in, ISS

lipoprotein biosynthetic process (biological process, GO:0042158)
- APOE: involved in, ISS

low-density lipoprotein particle receptor catabolic process (biological process, GO:0032802)
- PCSK9: involved in, ISS

male meiotic nuclear division (biological process, GO:0007140)
- ASZ1: involved in, ISS

melanosome organization (biological process, GO:0032438)
- APOE: involved in, ISS

membrane hyperpolarization (biological process, GO:0060081)
- CFTR: involved in, ISS

mitochondrion organization (biological process, GO:0007005)
- CAV2: involved in, ISS

multicellular organismal-level water homeostasis (biological process, GO:0050891)
- CFTR: involved in, ISS

negative regulation of amyloid fibril formation (biological process, GO:1905907)
- APOE: involved in, ISS

negative regulation of cell population proliferation (biological process, GO:0008285)
- TES: involved in, ISS

negative regulation of endothelial cell proliferation (biological process, GO:0001937)
- CAV2: involved in, ISS

negative regulation of protein secretion (biological process, GO:0050709)
- RHBDF1: involved in, ISS

neuron development (biological process, GO:0048666)
- THOC2: involved in, ISS

neuron projection development (biological process, GO:0031175)
- APOE: involved in, ISS

obsolete vesicle docking (biological process, GO:0048278)
- CAV2: involved in, ISS PMID:12743374

pH reduction (biological process, GO:0045851)
- SLC4A3: involved in, ISS

positive chemotaxis (biological process, GO:0050918)
- MET (Hepatocyte growth factor receptor): involved in, ISS

positive regulation of DNA-templated transcription (biological process, GO:0045893)
- SETD3: involved in, ISS

positive regulation of amyloid-beta clearance (biological process, GO:1900223)
- APOE: involved in, ISS

positive regulation of dopamine receptor signaling pathway (biological process, GO:0060161)
- CAV2: involved in, ISS PMID:15569306

positive regulation of endothelial cell chemotaxis (biological process, GO:2001028)
- MET: involved in, ISS

receptor internalization (biological process, GO:0031623)
- CAV1: involved in, ISS

regulation of SNARE complex assembly (biological process, GO:0035542)
- SEPTIN8: involved in, ISS

regulation of canonical Wnt signaling pathway (biological process, GO:0060828)
- CDK14: involved in, ISS

regulation of cardiac muscle cell action potential (biological process, GO:0098901)
- SLC4A3: involved in, ISS

regulation of epidermal growth factor receptor signaling pathway (biological process, GO:0042058)
- RHBDF1: involved in, ISS

regulation of intracellular protein transport (biological process, GO:0033157)
- SEPTIN8: involved in, ISS

regulation of neuron apoptotic process (biological process, GO:0043523)
- PCSK9: involved in, ISS

regulation of proteasomal protein catabolic process (biological process, GO:0061136)
- RHBDF1: involved in, ISS

regulation of protein stability (biological process, GO:0031647)
- SEPTIN8: involved in, ISS

regulation of uterine smooth muscle contraction (biological process, GO:0070472)
- SETD3: involved in, ISS

response to endoplasmic reticulum stress (biological process, GO:0034976)
- CFTR: involved in, ISS

semaphorin-plexin signaling pathway (biological process, GO:0071526)
- MET: involved in, ISS

skeletal muscle fiber development (biological process, GO:0048741)
- CAV2: involved in, ISS

sperm capacitation (biological process, GO:0048240)
- CFTR: involved in, ISS

spermatogenesis (biological process, GO:0007283)
- ASZ1: involved in, ISS

tail-anchored membrane protein insertion into ER membrane (biological process, GO:0071816)
- UBL4A: involved in, ISS

transepithelial water transport (biological process, GO:0035377)
- CFTR: involved in, ISS

transposable element silencing (biological process, GO:0010526)
- ASZ1: involved in, ISS

triglyceride-rich lipoprotein particle clearance (biological process, GO:0071830)
- APOE: involved in, ISS

very-low-density lipoprotein particle clearance (biological process, GO:0034447)
- APOE: involved in, ISS

vesicle fusion (biological process, GO:0006906)
- CAV2: involved in, ISS PMID:12743374

Organism: Plecturocebus moloch
